Organism: Homo sapiens
Source: Harmonizome dataset GeneSigDB Published Gene Signatures
Set type: PubMedID
Association: gene-PubMedID associations by PubMedID of publication reporting gene signature
Measurement: association by data aggregation

Genes (36):
- PPARGC1A (PPARG coactivator 1 alpha)
- METRNL (meteorin like, glial cell differentiation regulator)
- EML5 (EMAP like 5)
- GABRA2 (gamma-aminobutyric acid type A receptor subunit alpha2)
- PLCB1 (phospholipase C beta 1)
- NR2F2 (nuclear receptor subfamily 2 group F member 2)
- FIGN (fidgetin, microtubule severing factor)
- RPE (ribulose-5-phosphate-3-epimerase)
- NCOR1 (nuclear receptor corepressor 1)
- NUCKS1 (nuclear casein kinase and cyclin dependent kinase substrate 1)
- DEK (DEK proto-oncogene)
- DMXL2 (Dmx like 2)
- POP5 (POP5 ribonuclease P/MRP subunit)
- EPHA4 (EPH receptor A4)
- ZNF148 (zinc finger protein 148)
- ZNF608 (zinc finger protein 608)
- MTPN (myotrophin)
- ENDOG (endonuclease G)
- APP (amyloid beta precursor protein)
- DDX1 (DEAD-box helicase 1)
- GRIP1 (glutamate receptor interacting protein 1)
- CACNA1B (calcium voltage-gated channel subunit alpha1 B)
- ALCAM (activated leukocyte cell adhesion molecule)
- RNF20 (ring finger protein 20)
- MTDH (metadherin)
- MARCHF7 (membrane associated ring-CH-type finger 7)
- NOL3 (nucleolar protein 3)
- SYT1 (synaptotagmin 1)
- KCND2 (potassium voltage-gated channel subfamily D member 2)
- LAIR1 (leukocyte associated immunoglobulin like receptor 1)
- MALT1 (MALT1 paracaspase)
- TENM1 (teneurin transmembrane protein 1)
- SP4 (Sp4 transcription factor)
- CDC42EP1 (CDC42 effector protein 1)
- HSD11B1 (hydroxysteroid 11-beta dehydrogenase 1)
- ATP2C1 (ATPase secretory pathway Ca2+ transporting 1)

Gene list: 18812457-Table2
Study: PMID:18812457
Link: http://genesigdb.org/genesigdb/signaturedetail.jsp?signatureId=18812457-Table2
